Organism: Danio rerio
Source: Alliance of Genome Resources curated wild-type expression
Aspect: zebrafish anatomy

Genes expressed here (9):
- atp1a1a.4 (ATPase Na+/K+ transporting subunit alpha 1a, tandem duplicate 4): (Larval:Day 4, RNA in situ) PMID:19633174
- atp2b1a (ATPase plasma membrane Ca2+ transporting 1a): (Adult, RNA in situ) PMID:19218514
- cahz (carbonic anhydrase): (Hatching:Long-pec, RNA in situ) PMID:39857604
- clrn2 (clarin 2): (Adult, RT-PCR) PMID:33496845
- cnrip1a (cannabinoid receptor interacting protein 1a): (Juvenile:Days 30-44, RNA in situ) PMID:36553541
- otofa (otoferlin a): (Larval:Day 5, immunohistochemistry) PMID:20809368
- otos (otospiralin): (Larval:Day 5, RNA in situ) PMID:31838648
- otos2 (otospiralin 2): (Larval:Day 5, RNA in situ) PMID:31838648
- tecta (tectorin alpha): (Larval:Day 5, immunohistochemistry) PMID:25758224; (Larval:Protruding-mouth, immunohistochemistry) PMID:25758224

Further genes annotated to more specific terms (12):
agr2, atoh1a, dre-mir-183, gfi1aa, gfi1ab, myo7aa, ntrk2b, sox10, sox2, sparc, tectb, trpv4

Structure: saccule
Otolith organ comprised of the macula saccule and sagitta. The lagena is part of the pars inferior. The saccule functions in the detection of sound and movement.
Identifier: ZFA:0000428
Synonyms: sacculus
Parent terms: is a anatomical entity; is a multi-tissue structure; part of otolith organ; part of pars inferior ear
Child terms with annotated genes: sagitta (1); macula saccule (12)
